Gene list: Anorexia nervosa
Species: Homo sapiens
Database: Enrichr library Jensen DISEASES
Set type: genes associated with a disease
Resource: http://diseases.jensenlab.org/

Genes (47):
A6NML0, AKAP6, ALDH4A1, ASB3, ATOH7, ATP8A2, CAMK1D, CCDC69, CDH9, CHODL, COL23A1, DAB1, EMP2, FLG2, FLNB, GADL1, GRID1, H0Y573, IFI44, KAT14, KLHL8, LRMDA, LRP2, MACROD2, MAGI3,
MCTP1, MSRA, MTMR3, NALF1, NT5C1B, NTNG1, OLIG2, PCDH7, PDE8A, PERP, PRM1, QSOX1, ROBO2, SAYSD1, SGPP2, SH2D3C, TMEM106B, TSHZ1, TSPAN7, VGLL4, WWOX, ZNF804B
